Organism: Homo sapiens
Source: miEAA, GO Annotations indirect mature

microRNAs (1):
- hsa-miR-26b-5p

microRNA set: Ac-Asp-Glu binding (GO:1904492)
